DCAF16
Homo sapiens, miEAA, NPInter mature

microRNAs (38):
hsa-miR-323a-3p, hsa-miR-889-3p, hsa-miR-934, hsa-miR-574-3p, hsa-miR-448, hsa-miR-4272, hsa-miR-548e-3p, hsa-miR-633, hsa-miR-410-3p, hsa-miR-92a-2-5p, hsa-miR-129-5p, hsa-miR-548t-5p, hsa-miR-149-3p, hsa-miR-583, hsa-miR-26a-2-3p, hsa-miR-645, hsa-miR-1293, hsa-miR-4281, hsa-miR-211-5p, hsa-miR-561-3p, hsa-miR-590-3p, hsa-miR-1185-5p, hsa-miR-3174, hsa-miR-491-3p, hsa-miR-548f-3p,
hsa-miR-624-3p, hsa-miR-608, hsa-miR-129-2-3p, hsa-miR-1972, hsa-miR-204-5p, hsa-miR-488-3p, hsa-miR-186-3p, hsa-miR-618, hsa-miR-1244, hsa-miR-2054, hsa-miR-216b-5p, hsa-miR-1206, hsa-miR-4269
